Oplophorus gracilirostris: curated Gene Ontology annotations
Source: UniProt-GOA
Evidence codes: IDA direct assay

Oplophorus-luciferin 2-monooxygenase activity (molecular function, GO:0033756)
- Q9GV45 (Oplophorus-luciferin 2-monooxygenase catalytic subunit): enables, IDA PMID:17900925
